crp (cropped)
Drosophila melanogaster, GTRD 18.06

Method: at least one ChIP-seq meta-cluster of the factor in the promoter, -1000 to +100 bp from the transcription start site

Bound genes (1731):
AANATL7 Aasdh Abca3 ABCB7 Acat1 Ack ACOX1 Act5C Actn Adck1 Adck5 Adi1 AdipoR Adk2 Adsl Adss Aduk Ae2 aft AGBE AgmNAT agt Akr1B AlaRS-m alc
Ald1 Alg10 Alg12 Alg13 Alg2 Alg3 Alg7 alien ALiX Alp12 alpha-Catr alpha-Est10 alpha-Est2 alpha-Est3 Als2 amon AMPKalpha anchor AP-2sigma Apc APC10 Apc2 Appl Aprt apt
Aptx AQP Arglu1 ArgRS ari-1 Arl5 Arpc2 Art7 Arv1 asf1 ash2 ASPP asRNA:CR43481 asRNA:CR43730 asRNA:CR43809 asRNA:CR43820 asRNA:CR44019 asRNA:CR44168 asRNA:CR44169 asRNA:CR44690 asRNA:CR44793 asRNA:CR44841 asRNA:CR44850 asRNA:CR44972 asRNA:CR44982
asRNA:CR45008 asRNA:CR45126 asRNA:CR45142 asRNA:CR45479 asRNA:CR45481 asRNA:CR45828 asRNA:CR46082 asRNA:CR46104 asRNA:CR46262 Atac1 Atet Atf3 Atg16 Atg6 Atg8a atos ATP6AP2 ATP7 ATPCL ATPsynD ATPsyngamma ATPsynO Atxn7 Aven axo
B4 babo bbg bbx bchs BckdhA bcn92 beg ben Bet5 beta-Man betaggt-I Bhmt BI-1 bic Blos1 bma bnl BOD1 bol bon bonsai BORCS5 Brf Brms1
Bro bru2 bs BTBD9 Btnd btz bug Bulli bves Bx bys c12.1 c12.2 C901 ca caly Camp caps capu car caz CBP CCAP-R Ccm3 CCT3
CDase Cdc16 Cdc5 Cdc6 cdi CDK2AP1 Cdk8 Cdk9 CenB1A cert CG10068 CG10137 CG10147 CG10194 CG10195 CG10209 CG10237 CG10324 CG10333 CG10338 CG10340 CG10343 CG10347 CG10353 CG10376
CG10383 CG10418 CG10431 CG10435 CG10467 CG10555 CG10561 CG10565 CG10584 CG10602 CG10628 CG10669 CG10674 CG10803 CG10927 CG10948 CG10949 CG11030 CG11035 CG11050 CG11089 CG11110 CG11125 CG11127 CG11141
CG11151 CG11200 CG11248 CG11257 CG11307 CG11367 CG11409 CG1142 CG11456 CG11523 CG11537 CG11593 CG11601 CG11638 CG11655 CG11679 CG11695 CG11699 CG11722 CG11779 CG11825 CG11836 CG11882 CG11902 CG11920
CG12012 CG12107 CG12118 CG1227 CG12301 CG12316 CG12325 CG1233 CG12341 CG12343 CG12375 CG12520 CG12576 CG12746 CG12848 CG12851 CG12877 CG12895 CG12909 CG12948 CG13016 CG13018 CG13084 CG13088 CG1309
CG13126 CG13148 CG13220 CG13229 CG13293 CG13365 CG13390 CG13392 CG13532 CG1354 CG13585 CG1360 CG13671 CG13743 CG13775 CG13850 CG13876 CG13896 CG13907 CG13921 CG13926 CG13982 CG14073 CG14100 CG14102
CG14104 CG14130 CG14135 CG14270 CG14321 CG14322 CG14339 CG1440 CG14408 CG14411 CG14414 CG14434 CG14450 CG14480 CG14483 CG14621 CG1463 CG14671 CG14693 CG14883 CG14907 CG1492 CG14965 CG14968 CG14985
CG15011 CG15084 CG15111 CG15117 CG15118 CG15120 CG15141 CG15308 CG15375 CG15386 CG15445 CG15456 CG15465 CG15536 CG15641 CG15642 CG15643 CG15651 CG15653 CG15717 CG15739 CG15747 CG15814 CG15879 CG15914
CG1602 CG1640 CG1662 CG16700 CG16717 CG16721 CG1677 CG16787 CG16798 CG16972 CG17059 CG17075 CG17110 CG17141 CG17162 CG17163 CG17168 CG17187 CG17249 CG17260 CG17294 CG17364 CG17385 CG17562 CG17574
CG17646 CG17648 CG17660 CG17712 CG17754 CG17776 CG17778 CG17834 CG17839 CG17896 CG1792 CG17982 CG18094 CG18262 CG18343 CG18480 CG18596 CG18622 CG18661 CG1971 CG2017 CG2021 CG2124 CG2224 CG2246
CG2260 CG2540 CG2608 CG2611 CG2698 CG2765 CG2790 CG2794 CG2818 CG2841 CG2930 CG30022 CG3009 CG30094 CG30096 CG30100 CG3021 CG30344 CG30383 CG3040 CG30472 CG30496 CG31021 CG31051 CG31064
CG31098 CG31109 CG31126 CG31145 CG31156 CG31223 CG31278 CG31381 CG3149 CG31633 CG31643 CG31729 CG31743 CG31751 CG31759 CG31776 CG31793 CG31871 CG31886 CG31955 CG31957 CG32022 CG32075 CG32115 CG32195
CG3224 CG3225 CG32264 CG32407 CG32448 CG32483 CG3253 CG32533 CG32554 CG32576 CG32638 CG32767 CG32809 CG32814 CG32832 CG3294 CG33108 CG33116 CG33144 CG33170 CG33181 CG33228 CG33230 CG33298 CG33331
CG33332 CG33474 CG33523 CG3358 CG33792 CG33981 CG3407 CG34117 CG34126 CG34133 CG34140 CG34149 CG34150 CG34164 CG34179 CG34213 CG34229 CG34250 CG34288 CG34290 CG34293 CG3430 CG34308 CG34310 CG34313
CG34315 CG34348 CG34357 CG34370 CG34375 CG34376 CG34384 CG34408 CG34417 CG3520 CG3558 CG3589 CG3603 CG3631 CG3632 CG3704 CG3726 CG3735 CG3744 CG3788 CG3894 CG4041 CG4042 CG4049 CG4074
CG4186 CG42233 CG42245 CG42307 CG42365 CG42371 CG42372 CG42375 CG42376 CG42379 CG4238 CG42380 CG42381 CG42445 CG42455 CG42488 CG42542 CG42553 CG42568 CG4259 CG42637 CG42663 CG42697 CG42699 CG42784
CG42813 CG4282 CG42837 CG4287 CG4293 CG43102 CG43190 CG43346 CG43367 CG4360 CG43783 CG43845 CG43867 CG43954 CG44098 CG44242 CG44286 CG44774 CG45002 CG45063 CG45088 CG45101 CG4511 CG4572 CG4592
CG4611 CG4617 CG4619 CG4627 CG4630 CG46308 CG46311 CG4645 CG4646 CG4686 CG4709 CG4743 CG4752 CG4806 CG4829 CG4866 CG4884 CG4911 CG4942 CG4972 CG4991 CG5080 CG5098 CG5112 CG5116
CG5131 CG5276 CG5292 CG5335 CG5339 CG5355 CG5382 CG5455 CG5498 CG5500 CG5515 CG5516 CG5611 CG5721 CG5757 CG5805 CG5880 CG5937 CG5938 CG5989 CG6066 CG6144 CG6184 CG6191 CG6230
CG6231 CG6282 CG6294 CG6299 CG6345 CG6428 CG6443 CG6470 CG6495 CG6511 CG6550 CG6567 CG6592 CG6659 CG6665 CG6674 CG6685 CG6726 CG6729 CG6800 CG6928 CG6984 CG7011 CG7058 CG7083
CG7115 CG7148 CG7182 CG7220 CG7222 CG7275 CG7328 CG7330 CG7341 CG7379 CG7394 CG7420 CG7453 CG7506 CG7544 CG7556 CG7565 CG7601 CG7611 CG7692 CG7737 CG7739 CG7785 CG7789 CG7791
CG7879 CG7943 CG7950 CG7963 CG8010 CG8032 CG8034 CG8042 CG8089 CG8128 CG8170 CG8187 CG8191 CG8195 CG8204 CG8206 CG8300 CG8301 CG8314 CG8360 CG8372 CG8389 CG8399 CG8414 CG8419
CG8420 CG8460 CG8475 CG8578 CG8607 CG8668 CG8673 CG8765 CG8768 CG8778 CG8788 CG8833 CG8837 CG8892 CG8915 CG9004 CG9008 CG9062 CG9067 CG9114 CG9117 CG9175 CG9231 CG9240 CG9265
CG9288 CG9330 CG9386 CG9395 CG9515 CG9547 CG9590 CG9630 CG9643 CG9737 CG9752 CG9760 CG9799 CG9806 CG9902 CG9967 Chchd2 Chchd3 cher chif Chmp1 chn Chrac-14 chrb Chro
Cht7 Cht8 CIA30 cin CkIalpha Claspin Clbn ClpP clt cm cmb Cmtr1 cN-IIIB cnc Cnep1r2 cnn Cog1 Cog3 Cog4 Coq3 Coq5 Coq7 coro corolla Cox11
Cp110 cpo Cpr CPT2 CR14117 CR14798 CR15345 CR33222 CR33318 CR42875 CR43158 CR44003 CR45315 CrebB crm CROT crq Crtc CSN3 Csp CTCF Ctr1A Ctr9 CtsK1 CtsL4
cu Cubn2 cue cutlet CycB3 CycC Cyp6u1 CysRS CysRS-m cyst D12 DAAM Daao1 Dab daed dah Dbp21E2 DCTN1-p150 DCTN4-p62 DCTN5-p25 Ddx1 Dg Dgp-1 Dhc36C Dhc64C
Dhpr Diap2 Dic1 dikar DIP-epsilon disp dlp DnaJ-60 dnc dnk Dph3 Dph4 Dpit47 Dpm1 dpy dre4 Drep4 Dronc drosha Drp1 dsd Dtwd2 DUBAI dup Dus1
Dus2 Dus3 Dys e(r) e(y)2 E(z) E23 E2f1 ECSIT edl eEF1alpha1 Efr eIF1 eIF2Balpha eIF2Bbeta eIF3h Eip75B elav EloA Elp4 Elp6 ema EMC7 EMRE Eno
enok Ent2 Epg5 ERp44 Etfb Ets96B exu ey f-cup fab1 fand FASN1 Fatp1 FBgn0001974 FBgn0010812 FBgn0021818 FBgn0026370 FBgn0028336 FBgn0032361 FBgn0033075 FBgn0033356 FBgn0033465 FBgn0034496 FBgn0036999 FBgn0037010
FBgn0038035 FBgn0038421 FBgn0051713 FBgn0053199 FBgn0083984 FBgn0259234 FBgn0259704 FBgn0259705 FBgn0260441 FBgn0262511 FBgn0265988 fbl Fbxl4 Fem-1 Fer1HCH Fer2LCH Fhos FIG4 Fign Fili fipi Fitm Flad1 FLASH fliI
flw for Fpgs1 fry fs(1)N fsd fu FucTA FucTB Fur1 futsch fws fzr G6P GABA-B-R2 GABPI galla-1 Galphao GAPcenA Gapdh2 Gapvd1 GatB Gbeta5 Gbeta76C Gcat
GCC185 GCS2beta Gdap2 Gdi gdl gek geko gig Gk1 GlcAT-S Gli Glo1 GluProRS GluRIIC Glyp Gmap Gmer Gmppa GNBP3 Gnpat goe Golgin104 Golgin97 Gp210 Gpo1
Gprk2 Grip Grip84 Grp170 Gs2 GstE13 GstT3 GstZ1 Gyc76C Gycbeta100B HDAC6 hdm HEATR2 Hem Herc4 Herp Hers Hex-A Hexo2 Hgsnat HipHop HisCl1 HisRS hiw Hmgcl
Hmgcr Hmgs Hmr Hmt4-20 Hpf1 hpo hppy Hs2st Hs6st Hsc20 Hsp27 Hsp67Ba Hsp83 htk HtrA2 htt icln Icmt idc Ide Idh Idh3g Idi if Ih
IleRS IleRS-m inaE Ino80 InR insc IntS10 IntS12 IntS14 IntS6 IPIP Ir60e Ir76a jar jb jet JhI-21 jing JMJD4 Jon25Bi Jupiter Kah Kal1 Kap-alpha1 Kap3
kcc Kdm4B Kebab kipf KLHL18 Klp10A Klp31E Klp68D Kmn2 Kpc1 Kua kuz l(1)10Bb l(1)G0004 l(1)G0196 l(1)G0320 l(2)37Cb l(2)37Cd l(2)k01209 l(2)k09022 l(2)k10201 l(3)76BDm L2HGDH Lac lace
Lamtor1 Lamtor3 larp Las Lasp Lerp LeuRS-m lili lilli Lipt1 lncRNA:CR31044 lncRNA:CR31840 lncRNA:CR32368 lncRNA:CR32660 lncRNA:CR33942 lncRNA:CR34335 lncRNA:CR42657 lncRNA:CR43287 lncRNA:CR43808 lncRNA:CR43958 lncRNA:CR43989 lncRNA:CR44061 lncRNA:CR44103 lncRNA:CR44299 lncRNA:CR44316
lncRNA:CR44392 lncRNA:CR44410 lncRNA:CR44619 lncRNA:CR44651 lncRNA:CR44667 lncRNA:CR44714 lncRNA:CR44717 lncRNA:CR44759 lncRNA:CR44895 lncRNA:CR44933 lncRNA:CR44994 lncRNA:CR45298 lncRNA:CR45321 lncRNA:CR45433 lncRNA:CR45444 lncRNA:CR45478 lncRNA:CR45530 lncRNA:CR45618 lncRNA:CR45660 lncRNA:CR45668 lncRNA:CR45670 loco loj Lon Lpin
Lpt lqfR Lrpprc2 LRR Lrr47 LSm3 lsn lute Mad maf-S MAGE mahj MAPk-Ak2 Marcal1 Mccc1 Mco4 MED23 MED25 Mef2 mEFTs Megf8 Membrin MEP-1 Mesh1 MESK2
MESR6 MetRS MetRS-m MFS10 MFS15 MFS18 mi MICU1 mIF2 mIF3 Miga mio mip120 mir-2496 mir-4910 mir-4962 mir-4974 mir-9373 mir-9378 Mitofilin Mkp Mnat9 Mob2 Mocs2A Mocs2B
Mon1 mon2 Mondo moody Mpcp2 Mppe mrj mrn mRpL11 mRpL13 mRpL14 mRpL17 mRpL18 mRpL20 mRpL22 mRpL23 mRpL24 mRpL32 mRpL34 mRpL35 mRpL40 mRpL45 mRpL46 mRpL48 mRpL52
mRpL54 mRpL55 mRpS14 mRpS18B mRpS2 mRpS24 mRpS25 mRpS30 mRpS35 mRpS9 mRRF2 mrt mrva msi msl-2 MsR1 MsR2 Mst36Fa MTA1-like Mtap Mtch Mthfs Mtl mtm Mtp
mts mtSSB mTTF mtTFB2 mud Mul1 mus201 mus312 mus81 muskelin Mvd myo Myo10A Myo61F MYPT-75D Naa15-16 Naa30A nac Nadk1a Nak nanos Nap1 Naprt Naxe NC2alpha
ncd ND-18 ND-24 ND-ASHI ND-B14.5A ND-B14.7 ND-B17 ND-B18 ND-PDSW NdufA3 Neb-cGP Nedd4 nej Nf-YC Nhe3 ninaB ninaG Nmd3 Nmdar1 nmdyn-D6 Nmnat Nmt Noc1 Non1 nonC
Nopp140 Np NPFR nrv3 NSD Nse4 Nt5a Ntan1 ntc NTPase Nuak Nubp2 NUCB1 Nup188 Nup205 Nup214 Nup35 Nup37 nvy O-fut1 oaf Ogg1 okr Oli or
Or9a orb orb2 Orc3 Orc6 org-1 Orp8 Oseg4 osi otu out p p24-1 p38b P5CDh1 Paf-AHalpha Pal1 PAN3 papi PAPLA1 Papss park pasi1 pasi2 Pat1
Patj Patsas Pax Pbp95 Pcd pcm Pcyt1 Pde8 pdgy Pdrg1 pds5 Pdzd8 pea Pect PEK Pex1 Pex13 Pex19 Pfdn2 Pfdn6 Pfk Pfrx Pgant1 Pgant35A Pgant6
pgc Pglym78 PGRP-LE ph-p PH4alphaEFB pHCl-1 phr phr6-4 phtf pico Pif1 PIG-F PIG-G PIG-K PIG-L PIG-M PIG-P PIG-Q Pink1 pira Pisd Pits Pitslre Pkc98E Plc21C
PLCXD Pld3 Pldn Plod plx Plzf pn PNPase poe Pof PolA2 Polr1A Polr1B Polr1E Polr2A Polr2E Polr2J Polr3E PolrMT Pop2 PpD3 Ppt1 prage prd1 Prestin
Prosalpha4 Prp16 Prtl99C prtp Prx6a Prx6c Psa Psf3 psidin Psn pst Pstk PTP-ER Ptp99A Ptpmeg2 puml Pur-alpha Pus1 Pus7 Pvf3 qless qtc r2d2 Rab23 Rab3-GAP
Rab8 RabGGTb RabX1 RabX6 Rack1 Rad1 Rad60 Raf RAF2 RanGAP ranshi Rassf Rb97D Rcc1 Rcd1 Rcd4 Rcd5 rdgA RecQ5 ReepA Regnase-1 regucalcin Rfk Rfx rg
Rho1 RhoBTB RhoGAP54D RhoU Rich Rift rig Rilpl Rip11 Rlip RluA-1 Rm62 RNASEK RNaseZ rnh1 roq RpL17 RpL24-like RpL27 RpL28 RpL32 RpL36A RpL37-1 RpL7-like Rpn8
Rpn9 Rpp14a RpS10b RpS14b RpS15Aa RpS23 RpS27 RpS28b RpS5a RpS6 Rpt3R Rrp40 Rrp6 RSG7 rsh Rtel1 Rtf1 rudhira rut RyR S1P S2P S6kII S6KL Sam-S
Sap47 sav Sbat Sbds Sbf scaRNA:MeU5-C46 scat SCCRO Scgalpha scny SCOT scra scramb1 Scsalpha1 ScsbetaG sd Sdhaf3 sds22 Sec10 Sec23 Sec24CD Sec5 Sec63 Seipin SelG
SelR senju Septin2 SerRS Sf3b3 sgg SH3PX1 Shab shams shep shi Shmt shtd shv sicily Sik3 Sin1 Sirt2 SkpA sktl SLC5A11 Slh Slik Slimp sll
Slmap slmo sloth1 sloth2 sls Slu7 slv smid SMSr Smu1 sncRNA:204 sncRNA:641 snoRNA:Me28S-A774a snoRNA:Me28S-A774b snoRNA:Or-aca2 snoRNA:Or-CD11a snoRNA:Or-CD11b snoRNA:Or-CD11c snoRNA:Psi18S-1086 snoRNA:Psi28S-1232 snRNA:U1:95Ca Snx27 SP1173 sp3 spag
spartin spg Sply spn-A spn-D Spn27A Sps2 Spt7 Sptz Sqor Sr-CII Sras Src64B SREBP Srp72 Srp9 Srx Ssadh ssh Ssl1 Stacl stc stg stj stops
Stt3A sturkopf su(f) Su(z)12 Sugb sun superdeath sut1 SuUR Suv3 Svil sw Sws1 syd Syn2 T3dh Taf10 Taf10b TAF1C-like tal-1A tal-2A tal-3A tal-AA Taldo Tango10
Tango6 Tap42 Targ3 Taz TBC1D23 Tcs3 Tcs6 Tdg Tfb1 TfIIEbeta THG ThrRS thw Tim9b timeout tko Tmem131 Tmem18 Tmem43 Tmep Tmhs Tmtc4 Tob Toll-6 Tom7
Top1 Top3alpha tos Tpi Tpr2 Tpst TRAM trem trio Trmt6 tRNA:Ala-AGC-2-1 tRNA:Ala-AGC-2-8 Trpm TrpRS TrpRS-m Trs33 Tsc1 Tsp3A Tsp42El Tsp5D Tsp86D Tti1 TTLL12 TTLL15 TTLL4A
ttv tty Tudor-SN Tusp tweek TyrRS-m U2af50 U3-55K Uba5 Ubi-p5E UBL3 Ublcp1 Uck Uev1A Ufc1 Ufsp1 Ufsp2 Ugalt unc unc-104 unc79 uncNacbeta UQCR-C1 Uros1 usp
Usp10 Usp14 Usp2 Usp30 Usp32 Usp7 Uvrag ValRS ValRS-m Veneno Vha36-1 Vha36-3 VhaAC39-1 VhaM9.7-c VhaSFD Vhl vig Vml vnc Vps13B Vps15 Vps16A Vps24 Vps33B Vps51
Vps52 Vps60 vsg Vsp37A wap Wbp2 Wdr62 Wdr81 Wdr92 wls wol wrd wry wun wun2 Wwox X11Lbeta xit XNP Xrp1 yata yin yip2 Ykt6 Ype
ZC3H3 Zip99C ZnT41F ZnT49B ZnT77C Zw
